Organism: Homo sapiens
Source: Enrichr library Elsevier Pathway Collection
Set type: genes taking part in a curated pathway
Resource: http://www.transgene.ru/disease-pathways/

Genes (46):
GPI, PDPK1, PARP1, GAPDH, PGM3, PLAU, HRAS, VEGFA, OGT, UAP1, SORD, GFPT1, ICAM1, AGER, RAF1, GNPNAT1, FN1, KRAS, MAPK3, MAP2K1, ARNT, PRKCB, EGLN2, SERPINE1, NOS3,
MAPK1, PLG, SP1, SLC2A1, TGFB1, JUN, EP300, CXCR4, PRKCD, HIF1A, EDN1, ATF2, NFKBIA, PLAT, MAP2K2, AKR1B1, GSR, CXCL12, NOX1, VCAM1, AKT1

Gene set: Peripheral Tissue Microangiopathy
